Organism: Bos taurus
Source: Gene Ontology annotations
Aspect: biological process
Evidence codes: IEA electronic annotation

Genes annotated directly (2):
- A0AAA9SKG6: involved in, IEA
- ZFP36L2 (ZFP36 ring finger protein like 2): involved in, IEA

Further genes annotated to more specific terms (1):
SIX2

GO term: somatic stem cell population maintenance
Any process by which an organism retains a population of somatic stem cells, undifferentiated cells in the embryo or adult which can undergo unlimited division and give rise to cell types of the body other than those of the germ-line.
Identifier: GO:0035019
Parent terms: is a stem cell population maintenance
Child terms with annotated genes: mesenchymal stem cell maintenance involved in nephron morphogenesis (1)
